Jaw Abnormalities
Rattus norvegicus, Rat Genome Database disease ontology annotations

Congenital absence of or defects in structures of the jaw.

Identifier: DOID:9000066
Synonyms: Jaw Abnormality
Parent terms: is a Jaw Diseases; is a Maxillofacial Abnormalities
Child terms with annotated genes: orofacial cleft (283); agnathia-otocephaly complex (3); cleft palate-lateral synechia syndrome (1); gnathodiaphyseal dysplasia (1); Weissenbacher-Zweymuller syndrome (19); jaw-winking syndrome (2); cleft palate (212); Retrognathia (121); Prognathism (1); Mandibular Hypoplasia, Deafness, Progeroid Features, and Lipodystrophy Syndrome (1); Impaired intellectual development, anterior maxillary protrusion, and strabismus (1); Micrognathism (200)
Further genes annotated only to more specific terms: 498
Evidence codes: ISO sequence orthology

Genes annotated directly (5):
- Pcsk5 (proprotein convertase subtilisin/kexin type 5): ISO from CTD PMID:18519639
- Otx2 (orthodenticle homeobox 2): ISO from CTD PMID:12183386
- Pold1 (DNA polymerase delta 1, catalytic subunit): ISO from CTD PMID:23770608
- Twsg1 (twisted gastrulation BMP signaling modulator 1): ISO from CTD PMID:15013800
- Smo (smoothened, frizzled class receptor): ISO from CTD PMID:16580747
